Transcription factor: YBX1 (Y-box binding protein 1) (part 1 of 2)
Species: Homo sapiens
Database: TFLink, small- and large-scale evidence

Targets (5838):
A4GNT, AAAS, AACS, AADAT, AAK1, AANAT, AAR2, AARS2, AASDH, AATF, ABCA1, ABCA12, ABCA4, ABCA5, ABCA7, ABCB1, ABCC10, ABCC3, ABCC5, ABCC8, ABCD2, ABCG1, ABCG2, ABCG8, ABHD1,
ABHD12B, ABHD4, ABLIM1, ABR, ABRA, ABTB2, ABTB3, ACADS, ACAP1, ACAP2, ACAT1, ACAT2, ACBD7, ACCS, ACE, ACER1, ACER2, ACKR1, ACKR5, ACO1, ACOT11, ACOT7, ACOT9, ACOX2, ACOX3,
ACP3, ACP5, ACP7, ACRBP, ACRV1, ACSBG1, ACSBG2, ACSL5, ACSS3, ACTA1, ACTC1, ACTL10, ACTL6A, ACTL7B, ACTR3, ACTR5, ACTR6, ACTR8, ACVR2B, ACVRL1, ACYP1, ACYP2, ADA, ADA2, ADAM10,
ADAM12, ADAM22, ADAM23, ADAM32, ADAMTS1, ADAMTS10, ADAMTS14, ADAMTS15, ADAMTS18, ADAMTS2, ADAMTS3, ADAMTS6, ADAMTS7, ADAMTS9, ADAMTSL1, ADAP2, ADAR, ADCK5, ADCY1, ADCY3, ADCY4, ADCY6, ADCY8, ADCY9, ADCYAP1,
ADD2, ADGRA3, ADGRB2, ADGRD1, ADGRE2, ADGRE5, ADGRF2P, ADGRF4, ADGRG4, ADGRL1, ADGRL2, ADGRV1, ADH1C, ADH5, ADI1, ADIPOQ, ADIRF, ADM, ADM2, ADNP2, ADO, ADORA3, ADPGK, ADPRS, ADRA1B,
ADRA1D, ADRA2A, ADRB1, ADSS2, ADTRP, AEN, AFF3, AFG1L, AFG2B, AGBL2, AGER, AGFG1, AGFG2, AGGF1, AGK, AGMAT, AGMO, AGPAT3, AGPAT5, AGR2, AGT, AGTRAP, AGXT, AHCY, AHDC1,
AHNAK, AHRR, AHSG, AICDA, AIF1, AIF1L, AIM2, AJUBA, AK5, AK9, AKAP1, AKAP10, AKAP11, AKAP13, AKAP4, AKAP7, AKAP9, AKIRIN1, AKIRIN2, AKNAD1, AKR1E2, AKR7A3, AKR7L, AKT2, AKT3,
ALAD, ALAS1, ALCAM, ALDH1L1, ALDH2, ALDH7A1, ALDOA, ALDOC, ALG1, ALG10, ALG10B, ALG6, ALG8, ALK, ALKBH3, ALKBH6, ALKBH8, ALLC, ALOX12, ALOX15B, ALOX5AP, ALOXE3, ALPI, ALPK1, ALPK2,
ALPP, ALX4, AMBN, AMBP, AMBRA1, AMER2, AMHR2, AMOTL2, AMPD2, AMPD3, AMPH, AMZ1, AMZ2, ANAPC10, ANAPC15, ANAPC4, ANAPC7, ANGEL1, ANGEL2, ANGPT2, ANGPT4, ANGPTL4, ANK1, ANK3, ANKK1,
ANKRD11, ANKRD13D, ANKRD29, ANKRD37, ANKRD40, ANKRD46, ANKRD54, ANKRD6, ANKRD60, ANKRD7, ANKS6, ANLN, ANO1, ANP32A, ANP32B, ANPEP, ANTXR1, ANXA4, ANXA5, ANXA6, AOAH, AOC1, AOC2, AOC3, AOPEP,
AP1G2, AP1M1, AP1M2, AP1S1, AP2M1, AP2S1, AP3B1, AP3B2, AP5S1, AP5Z1, APBA2, APCDD1L, APEX2, APH1B, APLNR, APLP1, APLP2, APMAP, APOA1, APOA5, APOB, APOBEC2, APOBEC3A, APOBEC3B, APOBEC3D,
APOBEC3F, APOBEC4, APOE, APOL3, APOL4, APP, APRG1, APTX, AQP10, AQP3, AQP5, AQP6, AQP9, AR, ARAP1, ARF3, ARF4, ARHGAP10, ARHGAP19, ARHGAP20, ARHGAP22, ARHGAP24, ARHGAP25, ARHGAP27, ARHGAP29,
ARHGAP39, ARHGAP44, ARHGAP5, ARHGAP6, ARHGEF1, ARHGEF10L, ARHGEF12, ARHGEF17, ARHGEF19, ARHGEF2, ARHGEF26, ARHGEF3, ARHGEF35, ARHGEF38, ARHGEF4, ARHGEF6, ARID1A, ARID3B, ARID3C, ARK2C, ARL15, ARL2BP, ARL4D, ARL5A, ARL6,
ARL6IP5, ARMC10, ARMC12, ARMC3, ARMC8, ARMCX5, ARNT2, ARPC2, ARR3, ARRB2, ARRDC2, ARRDC4, ARSA, ARSB, ARSG, ARSH, ART4, ARTN, ARX, ASAH2, ASAP1, ASAP3, ASB12, ASB14, ASB15,
ASB16, ASB5, ASCC2, ASCC3, ASCL1, ASCL4, ASGR1, ASH1L, ASH2L, ASIC1, ASIC2, ASIP, ASL, ASPHD2, ASPNAT, ASPRV1, ASRGL1, ASS1, ATAD2, ATAD3C, ATAT1, ATF3, ATF7IP, ATG4C, ATN1,
ATOH1, ATOH7, ATOH8, ATOSB, ATP10A, ATP11A, ATP11AUN, ATP11B, ATP12A, ATP13A1, ATP13A2, ATP1A3, ATP1A4, ATP1B2, ATP1B3, ATP23, ATP2A3, ATP2B3, ATP4A, ATP5F1B, ATP5MC1, ATP5MG, ATP6V0A1, ATP6V0A4, ATP6V0B,
ATP6V1C2, ATP6V1E2, ATP6V1F, ATP6V1H, ATP8A2, ATP8B2, ATP8B4, ATP9B, ATPAF1, ATRX, ATXN7L1, ATXN7L2, AUH, AURKB, AVIL, AVPR1B, AWAT2, AZI2, B2M, B3GALNT1, B3GALT1, B3GALT4, B3GAT1, B3GAT2, B3GNT5,
B3GNT7, B3GNT9, B4GALNT2, B4GALT1, B4GALT6, B9D1, B9D2, BACE1, BACE2, BACH1, BACH2, BANF2, BANP, BARHL1, BATF2, BAZ2A, BBC3, BBS1, BBS2, BBS5, BBX, BCAP29, BCAS2, BCAS4, BCAT1,
BCAT2, BCKDK, BCL2L14, BCL6, BCL6B, BCLAF1, BCR, BDKRB1, BDNF, BEND4, BEND6, BEND7, BEST2, BEST3, BFSP2, BHLHE22, BHLHE41, BICD1, BICD2, BICRA, BIN3, BIRC3, BKGD, BLCAP, BLMH,
BLNK, BLOC1S1, BLTP3B, BLVRA, BMAL1, BMF, BMP10, BMP15, BMP4, BMPER, BMS1, BMX, BNIP1, BNIPL, BOC, BOD1, BOD1L1, BOK, BOLA1, BOLA3, BORCS5, BORCS6, BORCS7, BPI, BPIFA1,
BPIFA3, BPIFB1, BPIFB3, BPIFB4, BPIFC, BPTF, BRCA1, BRCA2, BRD2, BRD4, BRD7, BRINP1, BRINP2, BRINP3, BRK1, BRS3, BSDC1, BSG, BSN, BSND, BSPRY, BTBD3, BTBD8, BTG2, BTK,
BTN2A2, BTN3A3, BTNL3, BTRC, BUB3, C10orf55, C10orf62, C10orf71, C10orf90, C10orf95, C11orf42, C12orf42, C12orf43, C14orf132, C14orf39, C15orf32, C15orf40, C16orf46, C16orf78, C17orf58, C18orf21, C19orf48P, C1GALT1C1, C1orf210, C1orf52,
C1orf56, C1orf94, C1QB, C1QL1, C1QL2, C1QL3, C1QL4, C1QTNF3, C1QTNF9, C1RL, C20orf141, C20orf144, C20orf203, C20orf204, C20orf96, C21orf91, C22orf31, C2CD2, C2CD2L, C2CD4B, C2CD5, C2orf42, C3orf22, C3orf52, C3orf62,
C4A, C4B, C4BPA, C5orf15, C5orf34, C5orf46, C6, C6orf47, C7orf33, C8B, C8orf48, C8orf74, C8orf82, C9orf40, CA1, CA13, CA3, CA4, CA5A, CA5B, CA8, CA9, CABLES1, CABP1, CABP2,
CABP5, CABS1, CABYR, CACHD1, CACNA1B, CACNA1C, CACNA1D, CACNA1E, CACNA1G, CACNA2D1, CACNA2D3, CACNB2, CACNG1, CACNG2, CACNG3, CACNG4, CACNG5, CACNG6, CACNG7, CACYBP, CADM3, CADM4, CADPS2, CALB1, CALB2,
CALCA, CALCB, CALCOCO1, CALCR, CALD1, CALHM1, CALHM5, CALM1, CALM2, CALM3, CALML4, CAMK1, CAMK1G, CAMK2B, CAMK4, CAMKK1, CAMKK2, CAMLG, CAMP, CAMSAP1, CAMTA2, CAND1, CANT1, CAPG, CAPN10,
CAPN11, CAPN13, CAPN2, CAPN3, CAPN5, CAPN6, CAPN9, CAPNS2, CAPRIN2, CAPZB, CARD14, CARD16, CARHSP1, CARMIL3, CASK, CASKIN1, CASP1, CASP14, CASP6, CASP7, CASP8AP2, CASQ1, CASQ2, CATSPER1, CATSPER2,
CATSPER3, CATSPER4, CATSPERB, CATSPERG, CATSPERT, CAVIN2, CBL, CBLB, CBLL1, CBLL2, CBX3, CBX6, CBX8, CC2D1B, CC2D2B, CCAR2, CCDC102A, CCDC107, CCDC12, CCDC120, CCDC134, CCDC146, CCDC15, CCDC167, CCDC17,
CCDC170, CCDC171, CCDC185, CCDC190, CCDC33, CCDC34, CCDC42, CCDC43, CCDC50, CCDC57, CCDC60, CCDC63, CCDC66, CCDC68, CCDC71, CCDC73, CCDC74B, CCDC8, CCDC80, CCDC9, CCDC90B, CCDC97, CCER1, CCK, CCKBR,
CCL13, CCL17, CCL18, CCL19, CCL2, CCL20, CCL21, CCL22, CCL24, CCL25, CCL27, CCL28, CCL3, CCL3L1, CCL4, CCL4L1, CCL8, CCM2, CCN1, CCN3, CCN4, CCN5, CCN6, CCNB1, CCNB3,
CCNC, CCND2, CCNDBP1, CCNG2, CCNH, CCNJL, CCNL2, CCR1, CCR5, CCR6, CCR9, CCRL2, CCSER2, CCT4, CCT8, CD101, CD14, CD160, CD164L2, CD177, CD180, CD2, CD200R1, CD207, CD209,
CD22, CD226, CD244, CD276, CD2BP2, CD300E, CD300LB, CD34, CD37, CD38, CD4, CD40, CD52, CD53, CD59, CD6, CD63, CD68, CD70, CD72, CD81, CD82, CD86, CD93, CD99L2,
CDADC1, CDC14B, CDC20, CDC23, CDC27, CDC42BPG, CDC42EP2, CDC42EP3, CDC5L, CDC6, CDC7, CDCA7, CDCP1, CDCP2, CDH1, CDH13, CDH22, CDH23, CDH24, CDH26, CDH3, CDH4, CDH5, CDH7, CDIPT,
CDK10, CDK16, CDK2AP1, CDK2AP2, CDK3, CDK4, CDK5RAP2, CDK5RAP3, CDK7, CDK8, CDKAL1, CDKL1, CDKL5, CDKN1A, CDKN3, CDO1, CDR1, CDRT4, CDS1, CDV3, CDX1, CEACAM19, CEACAM20, CEBPB, CEBPE,
CELA1, CELA3A, CELA3B, CELF1, CELF2, CELF3, CELSR2, CEMIP, CEMIP2, CENPA, CENPC, CENPH, CENPQ, CENPT, CENPV, CEP128, CEP152, CEP192, CEP20, CEP41, CEP57L1, CEP68, CEP83, CEP95, CER1,
CERK, CERKL, CERS5, CES5A, CETN1, CFAP107, CFAP141, CFAP157, CFAP184, CFAP20, CFAP20DC, CFAP251, CFAP45, CFAP53, CFAP58, CFAP65, CFAP68, CFAP69, CFAP91, CFC1, CFDP1, CFTR, CGB1, CGB2, CGB3,
CH25H, CHAC2, CHAD, CHCHD3, CHD1, CHD3, CHD4, CHD5, CHI3L1, CHI3L2, CHIA, CHIC2, CHM, CHMP2A, CHMP4C, CHMP7, CHN2, CHORDC1, CHRM2, CHRM4, CHRNA6, CHRNA9, CHRNB1, CHRNE, CHST13,
CHST15, CHST4, CHST5, CHST8, CHSY3, CHUK, CIAPIN1, CIART, CIB4, CIC, CIDEA, CILP, CIMAP1D, CIMIP1, CIMIP4, CITED2, CITED4, CKAP2, CKAP5, CKS2, CLASP1, CLCA1, CLCA2, CLCN1, CLCN4,
CLCNKB, CLDN1, CLDN10, CLDN14, CLDN15, CLDN16, CLDN17, CLDN18, CLDN4, CLDN5, CLDN7, CLDN8, CLDN9, CLDND1, CLEC10A, CLEC11A, CLEC17A, CLEC18C, CLEC2A, CLEC2D, CLEC3A, CLEC3B, CLEC4A, CLEC4C, CLEC4D,
CLEC4F, CLEC4M, CLEC9A, CLIC2, CLIC5, CLK3, CLK4, CLN5, CLN6, CLN8, CLNK, CLPP, CLPSL2, CLPX, CLSPN, CLSTN1, CLSTN2, CLSTN3, CLTA, CLTB, CLTC, CLU, CLUL1, CLVS1, CLVS2,
CLXN, CLYBL, CMBL, CMC1, CMKLR1, CMSS1, CMTM1, CMTM2, CMTM3, CMTM4, CMTM6, CNFN, CNGA2, CNGA3, CNGA4, CNIH3, CNN3, CNNM2, CNNM4, CNOT1, CNOT4, CNOT6, CNOT8, CNPY2, CNPY3,
CNR1, CNRIP1, CNTD1, CNTN1, CNTN2, CNTN4, CNTNAP5, CNTRL, COA1, COASY, COBL, COG2, COL13A1, COL15A1, COL16A1, COL17A1, COL18A1, COL1A2, COL22A1, COL23A1, COL27A1, COL28A1, COL5A1, COL6A1, COL6A2,
COL8A1, COL9A1, COL9A2, COLEC10, COLEC11, COLEC12, COLGALT2, COLQ, COMMD4, COMMD9, COMP, COPS3, COPS4, COPS5, COPS7B, COPS9, COPZ1, COPZ2, COQ10A, COQ3, COQ5, COQ9, CORO1C, CORO2A, CORO2B,
CORT, COX14, COX16, COX18, COX6A1, COX6C, COX7A1, COX7A2, COX7A2L, COXFA4, COXFA4L2, COXFA4L3, CPA2, CPA3, CPA4, CPA6, CPD, CPEB1, CPEB4, CPED1, CPLX2, CPNE1, CPNE2, CPNE3, CPOX,
CPQ, CPT1A, CPT1B, CPVL, CPZ, CRACR2A, CRADD, CRB3, CREB3L1, CREBBP, CREBL2, CREBZF, CREG1, CREM, CRH, CRHR1, CRIP3, CRIPTO, CRMP1, CRNN, CROCC, CRX, CRY1, CRY2, CRYBA2,
CRYBG2, CRYBG3, CRYGB, CRYGC, CRYGN, CS, CSE1L, CSF1, CSF1R, CSGALNACT1, CSH1, CSH2, CSHL1, CSMD2, CSMD3, CSNK1E, CSNK1G1, CSNK1G3, CSNK2B, CSPG5, CSRNP2, CSRNP3, CSRP1, CSRP3, CST1,
CST11, CST2, CST3, CST4, CST8, CST9L, CSTA, CSTF2T, CSTF3, CSTL1, CTBP2, CTCFL, CTDSPL2, CTH, CTLA4, CTNNA2, CTNND2, CTRC, CTSC, CTSE, CTSO, CTSZ, CTTN, CUEDC1, CUEDC2,
CUL2, CUL4B, CUZD1, CWC25, CX3CL1, CXADR, CXCL13, CXCL17, CXCL5, CXCL6, CXCL8, CXCR4, CXCR6, CXXC1, CYB561, CYB561D1, CYB5B, CYB5R1, CYB5R2, CYB5R4, CYBC1, CYCS, CYGB, CYP11A1, CYP11B1,
CYP11B2, CYP1A1, CYP1A2, CYP20A1, CYP26A1, CYP27C1, CYP2C18, CYP2D6, CYP2E1, CYP2F1, CYP2J2, CYP2U1, CYP3A4, CYP3A5, CYP3A7, CYP4B1, CYP4F12, CYP4F22, CYP4F3, CYRIB, CYSLTR1, CYSTM1, CYYR1, DAAM1, DAB1,
DAB2IP, DACH1, DACH2, DACT1, DACT3, DAD1, DAGLB, DAND5, DAO, DAP, DAPK1, DAPK2, DAPK3, DAPP1, DAW1, DAZAP1, DAZL, DBH, DBN1, DBNL, DBP, DBX1, DCAF1, DCAF4, DCAF4L2,
DCAF5, DCAF8L1, DCANP1, DCBLD2, DCC, DCD, DCDC2, DCHS1, DCHS2, DCLK1, DCLK2, DCLRE1C, DCP1B, DCP2, DCTD, DCTN1, DCTN4, DCTN6, DCUN1D1, DCXR, DDAH2, DDC, DDHD2, DDI1, DDI2,
DDIT4L, DDOST, DDR1, DDR2, DDX1, DDX17, DDX21, DDX23, DDX27, DDX4, DDX43, DDX46, DDX47, DDX5, DDX53, DDX56, DDX6, DEDD, DEF6, DEFA3, DEFA4, DEFB1, DEFB119, DEFB127, DEFB136,
DENND1A, DENND1B, DENND1C, DENND2A, DENND2B, DENND2C, DENND2D, DENND3, DENND5B, DEPDC5, DEPDC7, DESI2, DFFA, DGAT2, DGKD, DGKG, DGKI, DGKK, DGKZ, DGLUCY, DGUOK, DHCR24, DHDDS, DHDH, DHPS,
DHRS12, DHRS13, DHRS3, DHRS4, DHX15, DHX16, DHX36, DHX57, DHX8, DIP2B, DIPK1A, DIS3L2, DIXDC1, DKC1, DKK1, DKK2, DLAT, DLC1, DLG2, DLGAP4, DLGAP5, DLL3, DLX1, DLX4, DLX5,
DMAC2, DMAP1, DMBT1, DMC1, DMKN, DMRTB1, DMRTC1, DMTF1, DMWD, DMXL1, DMXL2, DNAAF11, DNAAF5, DNAH10, DNAH2, DNAH6, DNAH8, DNAH9, DNAI3, DNAJA2, DNAJB5, DNAJB8, DNAJC1, DNAJC13, DNAJC18,
DNAJC22, DNAJC28, DNAJC5B, DNAJC6, DNAJC9, DNAL4, DNASE1L3, DND1, DNHD1, DNM2, DNMT3A, DNMT3B, DNPEP, DNPH1, DNTT, DOC2B, DOCK11, DOCK3, DOCK9, DOK2, DOK3, DOK4, DOK5, DOLPP1, DORIP1,
DPAGT1, DPEP2, DPEP3, DPF1, DPH1, DPH5, DPP10, DPP6, DPP8, DPPA4, DPY19L2, DRAM1, DRC11, DRD1, DRD2, DRG1, DSEL, DTWD2, DTX3, DUS3L, DUSP1, DUSP19, DUSP2, DUSP21, DUSP3,
DUSP5, DVL3, DYNC1H1, DYNC1I2, DYNC1LI1, DYNLL2, DYNLRB1, DYNLRB2, DYNLT2B, DYRK1B, DYRK2, DYRK3, DYSF, E2F1, E2F2, E2F3, E2F7, EAPP, EBAG9, EBF1, EBI3, EBP, EBPL, ECHDC1, ECM1,
ECT2, EDA2R, EDAR, EDC3, EDDM3A, EDDM3B, EDEM1, EDEM3, EDN1, EDN3, EDNRB, EEF1A1, EEF1A2, EEF2, EEF2K, EEFSEC, EEIG1, EFHB, EFHD2, EFNA1, EFNA3, EFNA4, EFNB1, EFNB3, EFS,
EGF, EGFL6, EGFL8, EGFR, EGLN2, EGLN3, EGR2, EHF, EHHADH, EHMT2, EID1, EID2B, EIF1B, EIF2AK2, EIF2AK3, EIF2B5, EIF3E, EIF3F, EIF3G, EIF3J, EIF4A2, EIF4EBP3, EIF4ENIF1, EIF5A2, ELAC2,
ELAVL4, ELF1, ELF2, ELF5, ELL3, ELMO1, ELMO2, ELOA2, ELOF1, ELOVL3, ELOVL5, EMC2, EMC3, EMID1, EML1, EML2, EML4, EMSY, EMX1, EMX2, EN2, ENC1, ENDOV, ENGASE, ENPEP,
ENPP2, ENPP4, ENSA, ENTPD3, ENTPD6, ENTREP3, EOLA1, EOLA2, EOMES, EPAS1, EPB41, EPB41L1, EPB41L4A, EPB41L4B, EPB41L5, EPB42, EPC1, EPC2, EPCIP, EPG5, EPHA10, EPHA3, EPHA7, EPHA8, EPHB1,
EPHB3, EPHX1, EPHX4, EPOR, EPPIN, EPRS1, EPS15, EPS8L3, ERAL1, ERBB2, ERBB3, ERBIN, ERC2, ERCC1, ERCC2, ERCC6, EREG, ERGIC1, ERGIC2, ERGIC3, ERI3, ERICH1, ERN1, ERO1B, ERVFRD-1,
ERVV-1, ESAM, ESCO1, ESD, ESPL1, ESPN, ESR1, ESR2, ESRRA, ESS2, ESX1, ESYT1, ESYT3, ETF1, ETFBKMT, ETFDH, ETNPPL, ETS2, ETV1, ETV3L, ETV4, ETV5, EVI2A, EVI5, EVX1,
EXOC2, EXOC6, EXOSC10, EXOSC3, EXOSC6, EXT1, EXT2, EYA3, EZH1, F10, F11, F11R, F13A1, F2, F2RL1, FAAP100, FABP1, FABP3, FABP5, FABP6, FABP7, FADD, FADS2, FAF1, FAF2,
FAH, FAHD2A, FAHD2B, FAIM, FAIM2, FAM106A, FAM107B, FAM110D, FAM111A, FAM111B, FAM120AOS, FAM120C, FAM124A, FAM124B, FAM131A, FAM131B, FAM13B, FAM151A, FAM161A, FAM163A, FAM167A, FAM171A1, FAM177A1, FAM180A, FAM181A,
FAM181B, FAM185A, FAM187B, FAM209A, FAM20B, FAM218A, FAM219B, FAM241A, FAM241B, FAM32A, FAM3B, FAM3D, FAM43A, FAM50A, FAM50B, FAM53C, FAM89A, FAM91A1, FANCD2, FANCF, FAR1, FARSA, FAS, FASLG, FASN,
FAT2, FAXDC2, FBL, FBLIM1, FBLN5, FBRS, FBXL17, FBXL5, FBXO17, FBXO3, FBXO33, FBXO38, FBXO39, FBXO40, FBXO5, FBXO7, FBXW10B, FBXW12, FBXW2, FBXW7, FBXW8, FBXW9, FCER1G, FCER2, FCGR2B,
FCGR2C, FCHO1, FCHSD2, FCN1, FCN3, FCRL6, FCRLA, FCRLB, FDPS, FDXACB1, FDXR, FECH, FER1L6, FETUB, FEZ1, FEZF1, FFAR1, FFAR2, FFAR4, FGA, FGD4, FGD5, FGF1, FGF10, FGF12,
FGF13, FGF14, FGF16, FGF2, FGF23, FGF4, FGF5, FGF6, FGF9, FGFBP1, FGFR4, FGGY, FGL1, FHIP2B, FHIT, FIGN, FIGNL1, FJX1, FKBP11, FKBP4, FKBP5, FLI1, FLNB, FLRT1, FLRT2,
FLT1, FLT3LG, FLT4, FLVCR2, FMC1, FMO5, FMR1, FN1, FNDC3B, FNDC5, FOLH1, FOLR1, FOXA2, FOXC2, FOXD1, FOXD2, FOXD4L1, FOXD4L4, FOXE3, FOXF2, FOXH1, FOXI1, FOXJ3, FOXL2, FOXO1,
FOXO4, FOXQ1, FOXRED1, FOXS1, FPR2, FPR3, FRA10AC1, FRAS1, FREM2, FRG2, FRK, FRMD3, FRMD4A, FRMPD1, FRRS1, FSCN2, FSCN3, FSD1L, FST, FSTL3, FSTL5, FTL, FTSJ1, FUNDC1, FURIN,
FUT3, FUT6, FUZ, FXN, FXR2, FXYD5, FXYD6, FXYD7, FYN, FYTTD1, FZD1, FZD2, FZD5, FZD7, FZD9, FZR1, G0S2, G2E3, G3BP1, G3BP2, GAB2, GAB3, GAB4, GABARAP, GABBR1,
GABRA2, GABRA3, GABRB3, GABRE, GABRG1, GABRG2, GABRG3, GABRP, GABRR1, GAD1, GAD2, GADD45G, GALE, GALK2, GALNT10, GALNT12, GALNT16, GALNT17, GALNT5, GALNT8, GALNTL5, GALR3, GAN, GAR1, GAREM1,
GARIN1B, GARIN2, GARIN3, GARIN4, GARIN6, GARS1, GAS2L1, GAS2L2, GAS2L3, GAS6, GAS7, GATA2, GATA6, GATAD1, GATAD2A, GATAD2B, GATB, GATM, GBA1, GBA2, GBP6, GBX2, GCA, GCAT, GCC2,
GCK, GCNA, GCNT2, GCSAM, GCSH, GDAP1L1, GDF11, GDF15, GDF3, GDPD2, GDPD3, GDPD4, GDPD5, GEM, GEMIN4, GEMIN6, GET1, GFM1, GFOD2, GFPT1, GFPT2, GFRA2, GFRA3, GFUS, GGT1,
GGT5, GH1, GH2, GHR, GHRH, GHRHR, GHRL, GHSR, GIGYF2, GIMAP1, GIMAP2, GIMAP7, GIMAP8, GIN1, GINS3, GINS4, GIP, GIPC1, GIPC2, GIPR, GJA1, GJA3, GJA4, GJA5, GJA8,
GJB2, GJB4, GJB5, GJC1, GJD4, GLB1L3, GLCCI1, GLCE, GLDC, GLDN, GLG1, GLI1, GLI3, GLIPR1, GLIS1, GLO1, GLP2R, GLRA1, GLRA2, GLRA3, GLRX3, GLS2, GLT1D1, GLT6D1, GLT8D2,
GLYAT, GMCL1, GMDS, GMFB, GMPPA, GNA13, GNAL, GNAS, GNAT1, GNAT2, GNAZ, GNB1, GNB4, GNG7, GNG8, GNPNAT1, GNPTG, GNS, GOLGA1, GOLGA2, GOLGA5, GOLGB1, GOLM1, GOPC, GORASP2,
GOSR1, GOSR2, GOT1, GOT2, GP1BA, GP2, GPA33, GPAA1, GPATCH1, GPATCH3, GPATCH8, GPBAR1, GPBP1L1, GPC5, GPD1, GPHA2, GPHB5, GPI, GPM6A, GPR101, GPR119, GPR12, GPR137B, GPR139, GPR149,
GPR15, GPR151, GPR162, GPR17, GPR179, GPR18, GPR180, GPR25, GPR37, GPR37L1, GPR45, GPR6, GPR65, GPR78, GPR82, GPR84, GPRASP1, GPRC5B, GPRC5C, GPRIN3, GPSM1, GPSM2, GPX2, GPX5, GPX6,
GPX7, GRAMD2A, GRAP2, GRB10, GRB14, GRB7, GREB1, GREM1, GRHL1, GRHL2, GRHL3, GRIA1, GRIA2, GRID2, GRIK2, GRIK4, GRIN2B, GRIN3B, GRK6, GRM1, GRM4, GRN, GRP, GRPR, GRWD1,
GSC, GSDMB, GSDMD, GSG1, GSG1L, GSK3A, GSKIP, GSTA2, GSTA3, GSTA4, GSTM5, GSTO1, GSTO2, GSX1, GSX2, GTF2B, GTF2E2, GTF2F1, GTF2F2, GTF2H2, GTF2H4, GTF2I, GTF2IRD2, GTF2IRD2B, GTF3A,
GTF3C3, GTF3C5, GTF3C6, GTPBP4, GTSF1, GTSF1L, GUCA1B, GUCA2A, GUCY1A1, GUCY2C, GUCY2D, GUK1, GULP1, GYG1, GYPC, GZMB, H1-0, H1-6, H1-7, H2AX, H2BC1, H2BW1, H3C1, HABP4, HACD2,
HACD4, HACE1, HACL2, HAL, HAND2, HAO2, HAP1, HAPLN1, HAPLN2, HAUS3, HAUS6, HAUS7, HAUS8, HBB, HBE1, HBEGF, HBG1, HBP1, HBQ1, HBZ, HCAR1, HCAR2, HCAR3, HCCS, HCFC1,
HCK, HCLS1, HCRTR1, HDAC1, HDAC2, HDAC5, HDAC9, HDC, HDGFL1, HDGFL3, HDHD5, HDLBP, HDX, HEBP1, HECW1, HELLS, HELZ, HEPH, HERC4, HERC6, HES7, HEY2, HEYL, HGD, HGF,
HHAT, HHATL, HHIP, HIC1, HIC2, HID1, HIF1AN, HIF3A, HIGD1B, HIKESHI, HIPK1, HIPK2, HIPK4, HIVEP2, HIVEP3, HJURP, HK1, HK2, HK3, HKDC1, HLA-DMA, HLA-DMB, HLA-DOB, HLA-DPA1, HLA-DQB1,
HLA-DQB2, HLA-DRA, HLCS, HLTF, HM13, HMGB1, HMGB2, HMGB3, HMGB4, HMGCR, HMGN5, HMGXB4, HMHB1, HMOX1, HMX2, HNF1B, HNF4A, HNMT, HNRNPA1, HNRNPA2B1, HNRNPAB, HNRNPC, HNRNPL, HNRNPM, HNRNPU,
HNRNPUL1, HORMAD2, HOXA1, HOXA10, HOXA13, HOXA2, HOXA3, HOXA6, HOXA7, HOXA9, HOXB1, HOXB2, HOXB3, HOXB5, HOXB6, HOXB8, HOXC10, HOXC4, HOXC5, HOXC6, HOXC8, HOXD1, HOXD10, HOXD11, HOXD12,
HOXD13, HOXD3, HOXD8, HOXD9, HPCAL1, HPCAL4, HPD, HPDL, HPF1, HPN, HPRT1, HPSE, HPSE2, HPX, HRG, HRH1, HRH3, HRK, HRNR, HS3ST1, HS3ST3A1, HS3ST4, HS6ST3, HSD11B2, HSD17B1,
HSD17B10, HSD17B11, HSD17B12, HSD17B14, HSD17B4, HSD17B7, HSFX1, HSH2D, HSP90B1, HSPA12B, HSPA13, HSPA1A, HSPA1B, HSPA5, HSPA6, HSPA9, HSPB3, HSPG2, HTATSF1, HTR1B, HTR2A, HTR3A, HTRA1, HUS1, HYDIN,
HYI, HYLS1, HYOU1, IBA57, IBTK, ICA1, ICAM3, ICAM5, IDH1, IDH3B, IDNK, IDO2, IER3IP1, IFIH1, IFIT1B, IFIT2, IFIT3, IFITM1, IFITM2, IFNA1, IFNA5, IFNAR2, IFNW1, IFT172, IFT22,
IFT27, IFT38, IFT56, IFT70A, IFT70B, IFT88, IFTAP, IGBP1, IGDCC3, IGF2, IGF2BP1, IGFBP2, IGFBP3, IGFBP5, IGFBP6, IGFBP7, IGFL3, IGFL4, IGLL1, IGSF1, IGSF10, IGSF21, IGSF9, IKBKE, IKZF1,
IKZF4, IL10, IL10RB, IL11RA, IL12A, IL12B, IL12RB1, IL12RB2, IL13, IL13RA2, IL16, IL17A, IL17F, IL17RE, IL18BP, IL19, IL1R2, IL1RAPL2, IL1RN, IL20, IL20RA, IL20RB, IL21R, IL22RA1, IL23A,
IL25, IL27, IL2RG, IL3, IL31, IL31RA, IL32, IL33R, IL36A, IL36G, IL37, IL38, IL5RA, IL6, IL6R, IL6ST, IL7, IL9, ILDR2, ILF2, ILF3, ILKAP, IMMP2L, IMPACT, IMPDH2,
INAVA, ING3, ING4, INHBA, INHBE, INIP, INO80, INO80C, INPP1, INPP4A, INPP5B, INPP5D, INPP5E, INPP5F, INSC, INSIG1, INSL5, INSL6, INSR, INTS14, INTS2, INTS8, IP6K1, IP6K2, IPO4,
IPO5, IPO9, IQCN, IQSEC3, IQUB, IRAG1, IRAG2, IREB2, IRF1, IRF2, IRF4, IRF6, IRF9, IRS4, IRX3, IRX5, ISCA1, ISG15, ISG20, ISL1, ISL2, ISLR, ISM2, ISX, ITFG2,
ITGA10, ITGA2B, ITGA3, ITGA4, ITGA5, ITGA6, ITGA7, ITGA8, ITGAE, ITGAM, ITGAV, ITGB1BP2, ITGB3, ITGB4, ITGB7, ITGBL1, ITIH1, ITIH3, ITIH4, ITIH5, ITLN2, ITM2C, ITPA, ITPR1, ITPRID1,
ITSN2, IVD, IVL, IVNS1ABP, IWS1, IYD, IZUMO1, JADE1, JAKMIP1, JAKMIP3, JAM2, JAML, JARID2, JMJD1C, JPH1, JPH2, JPT2, JSRP1, JTB, JUN, JUP, KANK2, KANK3, KASH5, KAT6A,
KAT7, KATNBL1, KAZALD1, KAZN, KBTBD2, KBTBD6, KBTBD8, KCNA1, KCNA10, KCNA2, KCNA6, KCNAB1, KCNB1, KCNC3, KCND1, KCND2, KCND3, KCNE1, KCNE2, KCNE3, KCNE4, KCNE5, KCNG2, KCNG4, KCNH4,
KCNH5, KCNH6, KCNH7, KCNH8, KCNIP1, KCNIP2, KCNIP3, KCNIP4, KCNJ15, KCNJ2, KCNJ4, KCNJ5, KCNK1, KCNK10, KCNK18, KCNK2, KCNK4, KCNK5, KCNK7, KCNMB2, KCNMB3, KCNN3, KCNN4, KCNQ3, KCNQ5,
KCNS1, KCNS2, KCNT1, KCNV1, KCTD1, KCTD12, KCTD14, KCTD17, KCTD3, KDF1, KDM3B, KDM4A, KDM4B, KDM5A, KDM5B, KDM5C, KDM8, KEL, KHDC3L, KHDC4, KHDRBS1, KHDRBS3, KHSRP, KIAA0040, KIAA0232,
KIAA1217, KIAA1549L, KIDINS220, KIF13B, KIF16B, KIF21B, KIF22, KIF25, KIF2C, KIF3A, KIF6, KIF7, KIFBP, KIFC1, KIR2DL4, KIRREL1, KISS1, KIZ, KLF13, KLF15, KLF17, KLF5, KLHDC1, KLHDC7A, KLHDC9,
KLHL13, KLHL14, KLHL22, KLHL23, KLHL25, KLHL26, KLHL3, KLHL35, KLHL4, KLHL5, KLHL6, KLK12, KLK13, KLK15, KLK2, KLK6, KLK9, KLKB1, KLRC3, KMT2B, KMT2D, KMT5C, KNG1, KPNA2, KPNA5,
KPNB1, KPTN, KRABD4, KRABD5, KREMEN1, KRR1, KRT10, KRT13, KRT14, KRT15, KRT17, KRT19, KRT20, KRT222, KRT23, KRT27, KRT28, KRT3, KRT31, KRT32, KRT33A, KRT33B, KRT34, KRT35, KRT5,
KRT7, KRT72, KRT74, KRT75, KRT81, KRT82, KRT84, KRT85, KRT86, KRT9, KRTAP1-3, KRTAP10-12, KRTAP10-2, KRTAP10-3, KRTAP10-6, KRTAP10-7, KRTAP10-9, KRTAP12-1, KRTAP12-2, KRTAP3-1, KRTAP5-10, KRTAP5-6, KRTAP5-9, KRTAP8-1, KRTAP9-2,
KRTAP9-3, KRTCAP3, KRTDAP, KSR1, KXD1, KY, L3MBTL2, LACRT, LAIR2, LALBA, LAMA3, LAMB1, LAMB2, LAMC2, LAMP3, LAMTOR3, LANCL2, LARP1, LARP4B, LARP7, LASP1, LATS2, LBHD1, LCE1A, LCE1B,
LCE5A, LCK, LCN8, LCORL, LCP1, LCP2, LDAH, LDB1, LDHAL6A, LDHC, LDLR, LDLRAD1, LDLRAD2, LDLRAD4, LDOC1, LEAP2, LEFTY1, LELP1, LEMD2, LENEP, LENG1, LEO1, LGALS12, LGALS14, LGALS3,
LGALS3BP, LGALS9, LGI1, LGR4, LGR6, LHFPL2, LHFPL4, LHFPL7, LHX2, LHX6, LHX9, LIFR, LILRA1, LILRB4, LIM2, LIMA1, LIMD1, LIMK2, LIMS3, LIMS4, LIN28A, LIN7A, LIN7B, LIN7C, LINC02694,
LINC02872, LINC02897, LINC03042, LINC03043, LINC03122, LINGO4, LIPA, LIPE, LITAF, LIX1L, LLGL1, LMAN2L, LMBR1, LMCD1, LMF1, LMNB1, LMNTD1, LMO3, LMO4, LMOD1, LNPEP, LNPK, LNX1, LOC102724594, LOXHD1,
LOXL2, LOXL4, LPAR3, LPAR5, LPGAT1, LPIN3, LPP, LRAT, LRCH1, LRFN5, LRG1, LRIG2, LRIT2, LRMDA, LRP1, LRP2, LRP4, LRP5, LRP5L, LRP6, LRPAP1, LRPPRC, LRRC10, LRRC15, LRRC17,
LRRC18, LRRC25, LRRC31, LRRC32, LRRC4C, LRRC52, LRRC59, LRRC73, LRRC74A, LRRC74B, LRRC75B, LRRC8B, LRRCC1, LRRK2, LRRN1, LRRN3, LRRN4, LRRTM1, LRRTM2, LRRTM3, LRTM1, LSAMP, LSM11, LSM14A, LSM4,
LSM5, LSMEM1, LSMEM2, LSP1, LTA4H, LTB4R2, LTBP1, LTBP2, LTK, LTN1, LTV1, LUC7L2, LUC7L3, LUZP1, LY6E, LY6G5B, LY6H, LY86, LYLDT1, LYPD3, LYPD4, LYPD5, LYPLA2, LYRM2, LYSMD2,
LYST, LYVE1, LYZL2, LZTFL1, LZTR1, LZTS1, M6PR, MAB21L2, MACC1, MACO1, MACROD1, MACROD2, MAD2L1, MADD, MAF, MAFF, MAGEA10, MAGEA11, MAGEA4, MAGEA5P, MAGEB6, MAGED2, MAGED4, MAGEE2, MAGEL2,
MAGI2, MAGOH, MAMDC2, MAMDC4, MAML1, MAML2, MAMLD1, MAN1C1, MAN2B2, MANBAL, MANEA, MANEAL, MANF, MAP1B, MAP1LC3C, MAP1S, MAP2, MAP2K1, MAP2K5, MAP2K6, MAP3K11, MAP3K14, MAP3K15, MAP3K20, MAP3K7,
MAP3K9, MAP4K4, MAP6, MAP6D1, MAP7D1, MAPK10, MAPK4, MAPK8IP1, MAPK8IP3, MAPK9, MAPKAP1, MAPKAPK2, MAPKAPK3, MAPKBP1, MAPRE1, MARCHF4, MARCKS, MARCO, MARK2, MARK3, MARK4, MARVELD1, MARVELD3, MAS1, MASP1,
MASP2, MAT1A, MAT2A, MAT2B, MATN1, MATN3, MATR3, MAZ, MB, MBD1, MBD3L1, MBL2, MBNL1, MBNL2, MBTD1, MC1R, MC2R, MCC, MCCD1, MCEMP1, MCF2L2, MCL1, MCMDC2, MCOLN2, MCRS1,
MCTP2, MDM4, MDN1, ME3, MEAF6, MECOM, MECR, MED1, MED11, MED12, MED15, MED17, MED21, MED23, MED24, MED25, MED26, MED28, MED30, MED6, MED7, MED9, MEF2C, MEFV, MEGF10,
MEGF11, MEGF8, MEIS1, MELK, MELTF, MEOX1, MEOX2, MEPE, MESP1, MESP2, MEST, MET, METAP1D, METRNL, METTL13, METTL14, METTL17, METTL21A, METTL22, METTL3, MEX3B, MFAP1, MFAP2, MFAP4, MFAP5
